miR-135-5p
Homo sapiens, TargetScan Human 7.2

Method: predicted from conserved seed matches in 3' UTRs; 8mer sites are usually the strongest, then 7mer-m8 and 7mer-A1

Predicted targets whose best site is 7mer-a1 (117):
ARFGEF3, RYBP, BAG4, MYCBP, GMFB, PHF13, EDEM3, SLC16A6, ANKRD52, CXCL12, RAB3GAP2, IRS2, RAVER2, IPMK, ERC2, KCNC3, LMX1B, PSEN1, CLASP1, ATXN7L1, MCL1, CADM1, DCP2, RASSF8, CCNK,
DIDO1, BTAF1, PALM2AKAP2, DTNA, FAM110B, NFXL1, LRP11, TFAP2A, AHSA2P, GGA1, GATC, ASF1A, SPTBN4, SV2B, ROBO1, KCNC2, HIC2, LMTK2, KCNS3, MED1, SRSF10, DNAJC16, MIER2, BBX, PTPRF,
KCNK12, RNF217, SEC14L1, AGO3, ZNF862, BCL2L2, NAALADL2, EXOC5, SCML2, ZNF217, TGFBR2, ARNT, ENSG00000111780, CHD1, SESN3, NPAT, PLCL2, CSMD1, DCUN1D4, EYA4, FOXK1, BTRC, PLCXD3, MEGF11, GABRA5,
EIF5A2, FGF11, SPATA2, ZRANB1, MTMR2, MBNL1, NSG1, KCNJ3, HERPUD2, KDM5B, IGSF10, MANEAL, CBLB, C2CD2, ATAD1, KIAA0087, B4GALNT1, TBC1D20, SRI, SLC6A8, SLC6A4, ZDHHC23, SLC39A9, SP8, USP31,
TET2, SS18, AKAP2, TIMM13, PRRC2C, FAM81A, RBX1, PIP4K2C, UGGT1, VAMP2, SYT1, SORL1, CNIH1, CHEK1, NFAT5, TRAF4, SAMD8

Predicted targets whose best site is 7mer-m8 (433):
MAN2A1, MID2, SYNCRIP, ZKSCAN1, POU2F3, SQSTM1, ABAT, SNTA1, TMEM107, STIM2, ATP2B3, FAM199X, URI1, RNF152, TXNIP, PITPNC1, SASH1, ATP6V1C2, TGFBR1, ADNP, TMEM156, SMAD2, DUSP5, KCTD12, MYEF2,
TOR2A, RIMS1, SNX18, TMEM9, HIPK3, C1orf198, RBM23, MYOCD, TIAM1, KCTD1, POGK, RPS6KA5, NAGS, ANK3, AREL1, TSEN54, CAMK2D, HNRNPA1, ELOVL2, ZNF362, CTDSP2, MYPOP, CCND2, MMP11, NOS1AP,
MEGF9, MDM4, SLITRK6, CAPN15, TET3, BZW1, MTMR14, NEURL1, DIAPH2, MEF2C, ADCYAP1, SLC25A32, TRPC1, PSD3, C3orf80, GPR155, KDM5A, ZNF143, RNF166, ENAH, EBAG9, PIK3R3, KLF3, PGAM1, PTK2,
GDAP1L1, NXT2, TRAPPC8, CDR2L, AHCYL1, GMEB1, SLC44A5, DDX3X, ATP2B4, ZNF704, AOPEP, CALML4, BTBD2, DLGAP2, SLC46A1, TSPAN31, PDE1C, PANK3, SCUBE3, AGPS, TRIM23, ANKRD40, GPC1, SCML4, DRAM2,
PATL1, KAT6B, EFNB2, CSNK1A1, SLC49A4, TMEM178B, THRA, RIMKLA, WAC, VPS4A, CCDC170, QKI, NBEA, ZDHHC6, SV2C, NECTIN1, ZBED4, YBX2, FTO, ARHGEF7, PTPN3, PLCG1, CHSY1, ATXN1, SCRT1,
ZCCHC14, EMP1, ZNRF3, MTCL1, IQSEC2, TRPM7, TADA1, DHODH, NRSN1, GHR, RAB5B, TBPL1, LIMK2, EXTL2, LDLRAD4, GPM6B, CSNK1G1, RAP2A, HS6ST1, PLCB1, TEX2, TSR2, DGKH, SP1, ZNF831,
ADARB2, ST8SIA3, FRMD4A, BZW2, NPTX1, DCUN1D3, NUDT4, RORA, FANCF, PCP4L1, SLC30A6, RRBP1, KCNB1, CCDC171, DENND2A, AGO1, TNPO2, NCMAP, KDM1B, SGMS1, SIRT1, RAB1B, RALGPS2, ADCYAP1R1, KPNA3,
ANKRD55, CEP170, CCNG2, CMC1, TRPM3, ANO5, ZDHHC13, SLC5A7, SPRY3, EYA1, TNIK, ALPK1, LRRN1, SIM2, JDP2, PIM2, CCSER2, NCKIPSD, NPC1, LAS1L, SPRED1, GSE1, DIRAS2, VGLL4, ARIH1,
TLN1, FUT9, DIP2C, XPO7, DTX3L, PCNX2, PLAGL1, NEK9, ADAM12, HOXD9, GALNT13, ENTPD4, BTBD10, BMPR1A, FBXL16, LDB2, KLF16, GRK5, FZD1, WIPF1, ABCE1, BMPR2, MYT1L, TMEM106B, RTCB,
ARHGEF6, HDAC4, EPHA7, PRIMA1, MOSMO, GRID2, YWHAG, LIMD1, NCOA1, KLHL15, HNRNPU, SMC1A, PPM1F, PLEKHM1, DUSP4, GNAQ, CENPB, PPTC7, RNF144A, HMG20A, NUFIP2, SPOCK1, ANP32E, GATA3, CNDP1,
IGF2BP1, SETBP1, SP3, MTDH, TBC1D4, CNTN5, INHBA, TEN1, DNAL1, GDPD1, SNTB2, PIAS4, TBX4, RARB, MAPK10, MSRB3, ARHGAP19, SDCBP, LRRFIP1, MAP4, AKT3, SYNGAP1, CASZ1, NDRG4, TEX30,
MRAS, MBD6, SACK1F, SKOR1, GCH1, PDE4A, ACTR3B, STK38L, DST, DOLPP1, BMPER, ETV3, SHOC2, JAKMIP2, NEGR1, CDKN2C, TCF7L2, FNDC5, TMEM168, ATP1B1, ADAMTS9, LMLN, ENSG00000260007, PDGFA, RAB26,
NUP153, MAPKBP1, MED13, ORMDL2, B4GALT5, PRKD3, PELI2, SLC4A8, CIC, MEF2A, ZNF304, SOCS4, TBC1D30, DDX3Y, SIAH1, TBK1, ANGPTL2, KLHL28, DCP1A, MYPN, PHOSPHO1, NCOA2, GCLC, TLK1, POU6F2,
PDE7A, KCNQ3, SKI, ADRA2A, MOB4, JOSD1, DKFZP779J2370, SCARF1, PRDM16, NF1, ANO4, SLC44A1, SEMA6D, GNG3, ACOX1, UTRN, CUX2, RIMS2, ATRNL1, BSN, BMAL1, IDH3G, PELI1, LPGAT1, SUPT6H,
ZBTB44, ARL9, ILRUN, YTHDF3, CD47, TEFM, GRIK3, PHLPP2, RSF1, CALN1, PLEKHA2, ALCAM, COG5, PRPF40A, DESI1, ERP29, ZNF292, RAF1, SLC35A1, GGNBP2, ZCCHC3, USP42, GPR3, RCOR1, GTF2A1,
TMEM70, PGGT1B, FRK, CACNG2, ASAP1, MTRF1, DNAJC27, FERMT2, CHST11, KCTD10, SYTL5, MMP16, SEC62, SEMA3A, DLG2, ZNF792, HSPA4L, PDE8B, POLH, HYCC2, PAK5, CADM4, SMARCA2, ELK4, KIAA1549,
PLXDC2, APMAP, NFATC2IP, KLF8, PANK1, CSF1, RAB33B, HNRNPA3, BNIP2, HOXB2, ATXN1L, PTBP2, HSPE1-MOB4, PTPRD, RNF24, PDE7B, GUCY1A2, ATP2B2, BEND3, KLF13, ZNF385A, MYO1C, RARA, ARFGEF2, NUCKS1,
MBD2, RELCH, NT5C1A, KLF4, PPP1CC, NDFIP2, ABI2, HIF1A

Predicted targets whose best site is 8mer (297):
RAPGEF6, PDHX, GPR180, NR3C2, CTTNBP2, LANCL3, ZDHHC18, CLVS2, MEAK7, STRBP, CCSAP, MTSS1, IL6ST, TTC14, MYSM1, KDM7A, GLYCTK, ESRRA, COL5A1, PSIP1, FCHO2, ACVR1B, WASHC4, MAN1A1, LONRF1,
FBXO28, RAP1GDS1, NTNG1, AP1G2, CPD, ZNF84, NET1, ARL5B, MAP9, CHMP4B, APC, CHP1, GSK3B, TOMM6, ARHGAP6, SNX16, GABRB2, GAS7, INTS2, ZSWIM4, HIF1AN, LZTS1, ANXA7, RPS6KA6, ARPIN-AP3S2,
CAMK1G, PHF19, RP11-1055B8.7, ZNF182, ZFAND5, EVI5, LMBRD2, RSBN1L, NR2F6, RBAK, LANCL1, SSR1, NAMPT, ELOVL6, SETD7, MCTS1, VPS37C, USP13, COL4A3, SYT3, CACNA1D, PCYT1A, ADO, CNTNAP1, HCN1,
HMGXB3, CACNA1E, ZNF236, NETO2, PPARGC1B, DPF1, ULK2, CEP85L, CRAMP1, FMN1, ROCK1, C6orf120, FOXN2, ARHGEF2, SLC39A13, JAK2, ZNF385B, OTUD7B, TFDP2, ATP8A1, ASPH, B3GLCT, SLC9A9, VCAN, CCDC50,
NEFM, RNF43, HOXA10, SSH1, SCN2A, PHLDB2, TNPO1, MFHAS1, ZNF226, SLITRK4, MYO9A, ARHGAP11A, SMIM13, ERMP1, LYPLA1, ZNF322, GPR158, MIDEAS, REST, GULP1, RGL1, PDCL, RAB39B, BRWD1, DAG1,
GRIN2B, HCN2, RASAL2, PRORP, ROCK2, FRMPD4, ZNF225, PDP1, ZBTB35, TOPORS, MSL2, DDI2, GK5, PPP1R12C, TAF4, GRAMD4, ARHGEF4, RIC1, VLDLR, SFRP4, GABRB1, UBE2N, SMARCE1, SERTAD2, CAP2,
SNRK, ILDR2, PEX7, ANGPT2, STON2, EBF1, TCF23, CPLX1, KCNAB3, TRPC6, UBE2D3, SSR2, ZNF654, BMAL2, PCMTD2, TMEM237, HOXA2, ZCCHC24, CNEP1R1, KCNJ6, PGR, PRUNE2, RBFOX2, BACH1, ZNF286A,
ARHGAP32, RALBP1, BCAT1, SCN2B, DNAJC9, SMAD5, SLC8A1, TLCD5, PPP2R5C, PCYT1B, MOB1B, SLC6A5, ITGAV, ERI2, ZBTB34, PTPN1, HMBOX1, SP9, SHISA7, DYRK1B, SLC12A6, AEBP2, KIF3B, DNM3, UBOX5,
SRSF3, C18orf54, ZNF652, ZBTB46, FAXC, JADE1, ODF2, BCL9L, PIK3R2, EIF2S1, TBC1D5, ST6GAL2, MTMR12, DUSP8, LATS2, ELK3, RORB, ERGIC2, RTRAF, WAPL, MAPRE2, ATG14, SNX12, GCLM, ZNF286B,
SHISA6, DNAJC10, PPP6R3, PDE3B, CPLX2, APLF, OTUD3, ELAPOR2, ARC, CSNK1G3, HINT1, VPS13B, FOXN3, HPS5, GARIN1B, BACE1, UNC13A, PTPRT, EXT1, WDR45B, GCNT2, SLC24A2, ENTPD7, NHERF2, NADK2,
SYT2, ENTPD1, HNRNPR, ZNF135, CSNK1G2, WNT3, STAT6, ZNF302, ENSG00000273217, DCLK1, KCND1, PRLR, TMEM236, KMT5C, CNIH4, PIGH, CDYL2, MTURN, ZNF648, THRB, ZNF275, KCNN3, SLCO5A1, DEPDC1, CLCN3,
FKBP1A, RNF138, SCAI, TSC22D2, GNG7, SLC30A4, MTUS1, PTPDC1, TMED5, AP3S2, FOXO1, NCLN, PPM1E, POP1, WSCD2, CADM3, PCDH9, STK35, ZNF70, RPS6KB1, ERBB4, ZRANB2
